STK33 (serine/threonine kinase 33)
Homo sapiens, KEA3, HIPPIE library

Content: binding partners from HIPPIE

Interacting proteins (12):
- APP (amyloid beta precursor protein)
- BAG2 (BAG cochaperone 2)
- CALU (calumenin)
- CDC37 (cell division cycle 37, HSP90 cochaperone)
- GLYCTK (glycerate kinase)
- HERC2 (HECT and RLD domain containing E3 ubiquitin protein ligase 2)
- HSP90AA1 (heat shock protein 90 alpha family class A member 1)
- HSP90AB1 (heat shock protein 90 alpha family class B member 1)
- LRRK2 (leucine rich repeat kinase 2)
- PKM (pyruvate kinase M1/2)
- USP15 (ubiquitin specific peptidase 15)
- USP5 (ubiquitin specific peptidase 5)
